REPS1
Homo sapiens, Enrichr library BioPlex 2017

Set type: proteins that physically interact with the named protein or belong to its complex
Resource: http://bioplex.hms.harvard.edu/

Genes (20):
- AAK1 (AP2 associated kinase 1)
- AP2A1 (adaptor related protein complex 2 subunit alpha 1)
- AP2A2 (adaptor related protein complex 2 subunit alpha 2)
- AP2M1 (adaptor related protein complex 2 subunit mu 1)
- AP2S1 (adaptor related protein complex 2 subunit sigma 1)
- BMP2K (BMP2 inducible kinase)
- CLINT1 (clathrin interactor 1)
- HIP1R (huntingtin interacting protein 1 related)
- LSR (lipolysis stimulated lipoprotein receptor)
- MYO6 (myosin VI)
- PNMA1 (PNMA family member 1)
- PNMA2 (PNMA family member 2)
- RALBP1 (ralA binding protein 1)
- REPS2 (RALBP1 associated Eps domain containing 2)
- RUNDC3A (RUN domain containing 3A)
- SGF29 (SAGA complex associated factor 29)
- SLC25A41 (solute carrier family 25 member 41)
- STAMBPL1 (STAM binding protein like 1)
- STX11 (syntaxin 11)
- TRIM11 (tripartite motif containing 11)
